# Cyanocobalamin

Organism: Homo sapiens
Source: Harmonizome dataset HMDB Metabolites of Enzymes
Set type: metabolite
Association: protein-metabolite associations by manual literature curation
Measurement: association by literature curation

Genes (12):
MMAB, MTRR, CUBN, MMUT, MTHFR, MTR, MMACHC, MMAA, CBLIF, TCN1, AMN, TCN2

Link: http://www.hmdb.ca/metabolites/HMDB00607
